Gene set: Infectious Mononucleosis
Species: Homo sapiens
Database: Harmonizome dataset HuGE Navigator Gene-Phenotype Associations
Description: A viral infectious disease that results_in inflammation, located_in pharynx, has_material_basis_in Human herpesvirus 4 and has_symptom fever, has_symptom fatigue, has_symptom lymphadenopathy, and has_symptom splenomegaly. (Human Disease Ontology, DOID_8568)
Set type: phenotype
Association: gene-phenotype associations by automated GWAS curation
Measurement: genetic association by text-mining

Genes (15):
SH2D1A, HLA-DQB1, SLC6A4, GSTM1, IL10, IFNL3, IL6, COMT, HLA-B, TNF, HLA-DRB1, GSTT1, HLA-A, IFNG, HLA-C
